# FOXA3 (forkhead box A3)

Organism: Homo sapiens
Source: ChEA3 tissue library, skin
Content: genes co-expressed with the factor in samples of this tissue

Co-expressed genes (300):
HNF1A, PLA2G12B, UGT1A9, APOA1, AGT, HNF4A, LYZL6, VTN, PRODH2, PKD2L1, HABP2, SLC6A13, SLC2A2, GSTA10P, SERPINC1, IHH, FGL1, GSTA2, ABCB1, SERPINA1, IGFBP1, AKR7A3, EPS8L3, XPNPEP2, CYP2A6,
ERICH4, LBP, DIO1, APOC3, FGB, GBA3, SLC17A3, HGD, ALDOB, CREB3L3, URAD, FGA, C11orf86, UGT1A2P, BTN1A1, PPBPP2, IGSF23, FATE1, RIPPLY1, TMIGD1, AQP8, RP11-40A7.2, HAO1, TM4SF4, OTOGL,
ANO2, NR0B2, CLLU1-AS1, SUSD2, MTTP, SMLR1, CLDN2, APOM, CTD-2008P7.6, HP, TMEM82, HPD, AGXT2, CLRN2, ABCC2, SOFU1, CRIPTOP7, CEACAM18, NIP7P2, SLC2A14, CNGA3, ITIH2, SERPINA6, RBP4, SPANXN3,
TRPV5, NTAN1P3, FAM220CP, AKAP12, TM4SF18, TMEM252, NAT2, CALCA, AQP7P2, ACE2, CLTRN, DIRC3, MT1G, IGF2R, SCN3A, OR7E14P, MT1H, AC093698.4, TMEM207, GLYATL1, LL22NC03-24A12.9, HKDC1, CYP2A7, SPX, AOX1,
TMIGD3, LRRC37A12P, ULBP3, SNTB1, A1CF, HMOX1, GLRA4, AC009014.3, OR5B19P, UGT1A1, NHERF4, TMT1B, ENTPD7, EFHD1, NR1H4, C1GALT1P2, AHCYL1, SLC1A1, ENTPD5, GAS2L1P1, LRRC31, RP11-815D16.1, AQP7P4, TRIM49D2, SPMAP2,
CRYGB, SLC3A1, ACSL5, PLEKHA8, AC005077.14, FABP1, UOX, FER1L6, TMEM174, OXT, PCK1, CP, PLEKHB2, GLS2, RTL9, SUPT20HL2, TFPI2, MEIOB, ACAA1, F2RL1, APOB, SLC22A7, PPP2CB, CRP, WEE2,
ASB5, VCL, CLRN3, TTBK1, BPIFA2, FGFR4, VN1R48P, PRAMEF2, KCNJ16, C1orf115, SLC51B, AFM, PAGE4, B3GALT5, SERPINI1, APOA2, GAS2L1P2, A4GNT, STRADB, GOLGA8F, GJA10, GGTA2P, GPC6, BRINP2, ANGPTL4,
EFL1, CTB-161J7.2, GSR, GALR2, FEV, SLC13A2, DBNDD1, DIAPH1, CGN, AKAP1, CERS2, PANX3, DPP4, COX6A1P2, NNMT, RP11-707E21.1, SLC23A1, G3BP2, FZD5, UGP2, GLP2R, CDC50A, RBPMS2, PNMT, SEMA4G,
RP5-991C6.2, PGC, RP11-407P15.2, DRGX, MRAP2, OIT3, YBX2, DNM1P17, ABHD14A-ACY1, C8G, JADE1, SYT6, TGFBR2, PHF8, UGT1A7, GHRH, CFAP65, VRTN, RP11-72K17.2, ABHD2, MAN2A1, RP11-326A19.5, LAPTM4B, IGFBP2, APBB2,
ANKRD24, AVP, LDHAP4, APOL5, SYT3, NHERF1, ARSB, APOA4, CENPVL1, RP11-141O19.1, NPC1, STIM1, RP4-663N10.2, TINAG, ZSCAN10, NMRK2, PSME4, OTX2, RP11-56M3.1, TMBIM6, CTNNA1, ZIC3, CCDC92B, AMBP, BSG,
CRYGEP, SEPHS1, USP44, RRBP1, RP1-302G2.5, BNIP3, GPR107, RIMS4, TEP1, ZIC2, CNMD, PALM2AKAP2, SEMA7A, LRFN2, URAHP, SLC38A3, PNP, CLPTM1, FLT1, DCDC2C, TAFA4, CRIPTO, KIF1A, CAMKV, GAL3ST3,
ABLIM3, PHETA1, C16orf96, JPH4, ARID3B, GS1-304P7.2, SLC26A6, EIF4EBP2, KLHDC7A, RPL23AP76, PGD, NPC2, SLC7A3, FBXO47, PLGLB2, PALM3, CLDN6, MSX2P1, GET1P1, MUC3A, MMP15, ABTB2, TMEM178B, PDYN, UCMA
